Gene list: TRIM28 U2OS hg19
Species: Homo sapiens
Database: Enrichr library ENCODE TF ChIP-seq 2015
Set type: target genes near binding peaks of a transcription factor in ChIP experiments
Resource: http://genome.ucsc.edu/ENCODE/downloads.html

Genes (2000):
AAAS, AAMP, AAR2, AARS1, AARS2, AATF, ABCA17P, ABHD10, ABHD14A, ABHD14A-ACY1, ABHD18, ABRAXAS2, ABT1, ACAD10, ACAD9, ACBD3, ACBD5, ACE, ACER2, ACOT13, ACP2, ACTL6A, ADAM17, ADGB, ADGRE5,
ADHFE1, ADK, ADPRS, AFMID, AGGF1, AGK, AGO1, AIRIM, AK9, AKR1B1, ALDH1B1, ALDH7A1, ALDOA, ALG10, ALG2, ALG8, ALKBH1, ALKBH2, ALKBH3, AMBRA1, AMN1, AMZ2P1, ANAPC1, ANAPC10, ANAPC16,
ANKRD1, ANO3, ANTKMT, AOPEP, AP1G1, AP1M1, AP2B1, AP3M1, AP4B1, AP5S1, APBB3, APC, API5, APLF, APLNR, APMAP, APOBEC3B, APOLD1, APTX, AQP4, AREL1, ARFGAP3, ARFGEF2, ARHGAP18, ARHGAP24,
ARHGAP39, ARHGEF39, ARL1, ARL14EP, ARL15, ARMC1, ARMC2, ARMH1, ARRDC2, ARV1, ASB11, ASB16-AS1, ASF1A, ASH2L, ASNS, ASNSD1, ATF4, ATF7IP, ATF7IP2, ATG13, ATG16L2, ATL3, ATN1, ATP10D, ATP13A1,
ATP2C1, ATP5F1B, ATP5ME, ATP5MF, ATP5MF-PTCD1, ATP5MJ, ATP5PO, ATP6V0E1, ATP6V0E2, ATP6V1B2, ATP6V1C1, ATP6V1G1, ATP6V1H, ATXN7L3B, AURKAIP1, B4GALT7, B9D2, BABAM1, BANF1, BBC3, BBS1, BCAT2, BCDIN3D, BCL10, BCL6,
BCO2, BDKRB2, BECN1, BIN3, BIRC3, BIVM, BKGD, BLOC1S5, BLOC1S5-TXNDC5, BMS1P4, BOLA1, BORCS5, BORCS7, BORCS7-ASMT, BPNT1, BRAT1, BRCA1, BRF2, BRMS1, BRMS1L, BRWD1, BTBD1, BTBD8, BTG3, BTN3A1,
BUD31, BYSL, C10orf95, C11ORF48, C11orf52, C11orf58, C11orf65, C11orf71, C12orf60, C14orf119, C15orf61, C16orf46, C17orf75, C19orf48P, C19orf53, C1D, C1orf159, C1QBP, C1QTNF6, C1R, C1RL, C2CD3, C2CD5, C2orf15, C2orf69,
C3AR1, C6orf52, C6orf89, C8orf44, C8orf44-SGK3, C8orf82, C9orf40, C9orf43, C9orf72, C9orf85, CA11, CA5BP1, CAAP1, CABIN1, CAGE1, CALB1, CALCB, CALCRL, CALR3, CAMLG, CAMTA2, CAP1, CARNMT1, CASZ1, CATSPERE,
CCAR1, CCAR2, CCDC102B, CCDC106, CCDC107, CCDC13, CCDC134, CCDC141, CCDC142, CCDC15, CCDC157, CCDC163, CCDC180, CCDC186, CCDC191, CCDC25, CCDC28A, CCDC47, CCDC8, CCDC87, CCDC90B, CCNB1, CCNC, CCND2, CCNG1,
CCNJ, CCNT2, CCPG1, CCT3, CCT4, CCT5, CCT6B, CD55, CD8A, CDC25C, CDC27, CDC37L1, CDC42, CDC42SE1, CDC5L, CDC7, CDC73, CDCA2, CDCA8, CDIN1, CDK11A, CDK11B, CDK12, CDK5RAP1, CDK5RAP3,
CDKAL1, CDKL2, CDKN2C, CDR2L, CDX2, CEBPZ, CENPC, CENPE, CENPH, CENPK, CENPL, CENPO, CENPQ, CENPW, CEP135, CEP192, CEP55, CEP63, CEP78, CEP85, CEP97, CERT1, CES3, CFAP298, CFAP36,
CFAP57, CFAP68, CFL2, CFLAR, CGA, CGGBP1, CHCHD1, CHD2, CHD9, CHMP2B, CHMP3, CHORDC1, CHRAC1, CHRNA6, CHTOP, CIAO1, CIAO2A, CIPC, CISD1, CITED2, CKAP2L, CLCN4, CLN3, CLN5, CLPB,
CLPP, CLTA, CMKLR2, CMSS1, CMTM3, CMTR1, CNBP, CNIH1, CNIH4, CNOT10, CNOT2, CNTD1, CNTROB, COA1, COA3, COA5, COA6, COASY, COG2, COG8, COIL, COMMD1, COMMD2, COMMD9, COPE,
COPS2, COPS4, COPS7A, COQ10A, COQ10B, COQ3, COX10, COX11, COX14, COX16, COX18, COX4I1, COX5A, COX6B1, COX7A2, COX7B, COX8A, COXFA4L2, CPA4, CPNE1, CPNE4, CPSF1, CPSF2, CPSF3, CRBN,
CREB1, CREBL2, CRIPT, CRK, CRTC2, CRYZ, CSDC2, CSPP1, CST2, CSTF2, CSTPP1, CTDSPL2, CTNNB1, CTPS1, CTSL, CUEDC2, CUL2, CUL4B, CUL7, CUTA, CWC27, CWF19L1, CWF19L2, CYB561D1, CYB561D2,
CYB5B, CYB5D1, CYB5R4, CYB5R5, CYP4V2, CYP4X1, CYP51A1, CYTH2, DAB2, DAPK3, DAPL1, DARS2, DBI, DBP, DBR1, DCAF11, DCAF16, DCP1A, DCP1B, DCTN1, DCTN4, DDA1, DDOST, DDRGK1, DDX18,
DDX20, DDX21, DDX47, DDX54, DENR, DEPDC1B, DEPP1, DEPTOR, DFFA, DHDDS, DHRS13, DHRS7B, DHX33, DHX38, DHX57, DIMT1, DIS3L2, DISC1, DKKL1, DLST, DMAC2, DMAP1, DNA2, DNAAF11, DNAH7,
DNAI3, DNAJA3, DNAJC11, DNAJC14, DNAJC16, DNAJC17, DNAJC18, DNAJC19, DNAJC2, DNAJC22, DNAJC6, DNAJC7, DNAL1, DNASE2, DNM1L, DNMT1, DNTTIP2, DOCK8, DOP1A, DPH5, DPH6, DPH7, DPM3, DPP3, DPY19L4,
DPYSL3, DRAM2, DRG1, DRG2, DSE, DTWD1, DUS2, DUSP11, DUT, DYNC1I2, DYNC2I2, DYNC2LI1, DZANK1, E2F4, E2F8, ECH1, ECHDC1, EDEM2, EED, EEF1G, EFCAB7, EGF, EID1, EID2, EID2B,
EIF1AD, EIF2B1, EIF2B3, EIF2D, EIF3D, EIF3E, EIF3G, EIF3K, EIF4A2, EIF4E2, EIF5A, EIPR1, ELMOD2, ELOF1, ELOVL5, ELOVL6, ELP2, ELP3, ELSPBP1, EMC1, EMC3, EMC8, EMC9, EME1, EMG1,
ENPP3, ENTPD3-AS1, ENY2, EOLA2, EPCIP-AS1, EPM2AIP1, EPRS1, ERAL1, ERCC3, ERCC5, ERCC6, ERCC6L2, ERG28, ERGIC2, ERI1, ERICH6, ESCO1, ESD, ESM1, ESR1, ETFDH, ETNK1, EXD2, EXOSC2, EXOSC3,
EYA3, FAAH2, FAAP24, FAHD1, FAIM, FAM110A, FAM120AOS, FAM124B, FAM133B, FAM135A, FAM161B, FAM174A, FAM227B, FAM229B, FAM234B, FAM24B, FAM24B-CUZD1, FAM32A, FAM43A, FAM47E-STBD1, FANCG, FASTKD2, FASTKD5, FBXL12, FBXL9P,
FBXO28, FBXO31, FBXO36, FBXO9, FCF1, FDPS, FDX1, FEM1B, FEN1, FGD6, FIBP, FIG4, FIGN, FITM2, FIZ1, FKBP15, FLII, FLJ30679, FLJ32224, FLJ40852, FLRT3, FMC1, FNBP4, FNTB, FOS,
FOSL2, FRG1, FRY, FUNDC1, FYRD1, FYTTD1, G6PC3, GABPB1, GABPB2, GADD45GIP1, GALNT5, GALT, GAR1, GARIN5A, GARS1, GART, GAS2L3, GAS5, GATB, GATC, GBA1, GBE1, GBF1, GCA, GCC1,
GCLC, GCNT2, GDAP1, GEMIN2, GEMIN4, GEMIN5, GEMIN6, GEMIN7, GFM1, GGA1, GGTA1P, GHDC, GIN1, GINS4, GJA1, GK5, GLIPR1L2, GLOD4, GLRX, GLT8D1, GLYCTK, GMNN, GNAL, GNG3, GNG5,
GOLGA1, GORAB, GOT2, GP1BB, GPAT3, GPATCH2, GPATCH3, GPATCH4, GPATCH8, GPC6, GPI, GPN2, GPN3, GPR107, GPR180, GPR20, GPRC5A, GPX8, GREM2, GRIP1, GRN, GSTA4, GTF2B, GTF2F1, GTF2H1,
GTF2H3, GTF3C6, GTPBP10, GTPBP8, GTSE1, GTSE1-DT, GUK1, H1-3, H2AX, H2BC11, H4C3, HACE1, HAGH, HARBI1, HAT1, HAUS2, HAUS4, HAUS5, HAX1, HCFC2, HCG25, HDAC8, HDHD2, HEATR5A, HELB,
HELQ, HERC5, HERPUD2, HEXIM2, HIBCH, HIF1AN, HINT1, HIVEP3, HLA-E, HLTF, HM13, HMBS, HMG20A, HMGCS2, HMOX1, HNMT, HNRNPA1, HNRNPA1L2, HNRNPA1P10, HNRNPA2B1, HNRNPK, HNRNPUL1, HOXA11, HPD, HPF1,
HPGD, HPS3, HPS5, HSD17B12, HSF2BP, HSPA4, HSPA9, HSPE1, HSPE1-MOB4, HTR3A, HUS1, HYMAI, IARS1, IDH1, IER2, IER3IP1, IER5, IFI35, IFI44L, IFIH1, IFIT1, IFRD1, IFT38, IFT46, IFT56,
IFT57, IFT80, IFTAP, IGBP1, IGFL2, IGHMBP2, IK, IKBIP, IL17RA, IL2RB, IL4I1, IMMP1L, IMPDH2, INO80D, INPP5B, INTS1, INTS10, INTS13, INTS14, INTS5, INTS9, INTU, INVS, IPO4, IPO7,
IPO8, IPPK, IRAK1BP1, IRF7, IRF8, IRF9, IRX3, ISG20, ITPR1, IVD, JAGN1, JMJD4, JPT1, JPX, JUN, KAAG1, KANSL2, KANSL3, KARS1, KAT5, KAT7, KATNA1, KAZALD1, KBTBD4, KBTBD6,
KBTBD7, KCNK5, KCTD20, KIAA0319L, KIAA1191, KICS2, KIF11, KIF18A, KIF2C, KIF3A, KIF9, KIF9-AS1, KIFBP, KLC4, KLHL12, KLHL18, KLHL20, KLRC2, KNTC1, KPNA1, KPTN, KRR1, KRT8, KSR1, KTI12,
KXD1, KYAT1, LAMTOR2, LARS1, LATS1, LAYN, LCMT2, LDAH, LDB3, LDHA, LENG1, LENG8, LEO1, LIN28B, LINC00242, LINC00466, LINC00482, LINC00486, LINC00921, LINC01530, LINC01547, LINC02913, LIPT1, LMBR1L, LMBRD1,
LMNB1, LMNTD1, LMO1, LOC100128398, LOC100129046, LOC100129518, LOC100129662, LOC100130238, LOC100130264, LOC100130581, LOC100130950, LOC100131067, LOC100131234, LOC100131551, LOC100131564, LOC100132356, LOC100132707, LOC100133957, LOC100268168, LOC100272228, LOC100287765, LOC100288069, LOC100288181, LOC100288428, LOC100289361,
LOC100379224, LOC100499177, LOC100499484, LOC100505483, LOC100505648, LOC100505676, LOC100505681, LOC100505687, LOC100505876, LOC100506233, LOC100506649, LOC100506713, LOC100506804, LOC100506844, LOC100506866, LOC100506930, LOC100506939, LOC100507173, LOC100507250, LOC100507299, LOC100507300, LOC100507373, LOC100507401, LOC100507466, LOC100507501,
LOC100507564, LOC100616668, LOC146336, LOC147727, LOC150776, LOC152225, LOC153910, LOC284023, LOC284385, LOC284408, LOC284440, LOC284648, LOC285456, LOC285629, LOC338739, LOC388796, LOC399815, LOC401980, LOC404266, LOC441177, LOC644714, LOC645434, LOC647323, LOC652276, LOC728066,
LOC728558, LOC728752, LOC729013, LOC729852, LOC729970, LOC730668, LOH12CR2, LOX, LPXN, LRCH4, LRIF1, LRRC40, LRRC57, LRRC61, LRRTM2, LRSAM1, LSG1, LSM10, LSM6, LSMEM1, LTN1, LTO1, LUC7L3, LUZP6, LXN,
LYPD6, LYPLAL1, MAB21L1, MACROH2A2, MAGEF1, MAGOH, MAGOHB, MAK16, MAML2, MAP4, MAP7, MAP9, MAPDA, MAPK14, MAPK1IP1L, MARCHF7, MARK3, MARS1, MASTL, MAT1A, MAT2A, MATCAP1, MATCAP2, MB, MBD2,
MBLAC2, MCAT, MCM2, MCM3, MCTS1, MCTS2, MDM4, MDP1, MED15, MED17, MED18, MED23, MED24, MED27, MED28, MED29, MEF2A, METAP1D, METTL15, METTL18, METTL22, METTL25, METTL3, METTL4, METTL5,
MFAP1, MFN1, MFN2, MGARP, MGAT2, MGC16703, MGME1, MIB2, MICU1, MIIP, MINDY3, MIPEP, MIR1249, MIR148A, MIR3165, MIR3655, MIR3939, MIR4453, MIR4470, MIR4500HG, MIR4515, MIR4521, MIR4645, MIR4707, MIR4734,
MIR4792, MIR611, MIS12, MIS18A, MIS18BP1, MITD1, MKRN1, MKX, MLF2, MLLT11, MMAB, MMP10, MMP13, MMUT, MNAT1, MOB3A, MOB4, MORN1, MORN2, MPHOSPH6, MRM3, MRNIP, MRPL1, MRPL11, MRPL12,
MRPL13, MRPL16, MRPL17, MRPL19, MRPL21, MRPL24, MRPL27, MRPL3, MRPL30, MRPL33, MRPL38, MRPL39, MRPL4, MRPL44, MRPL45P2, MRPL46, MRPL47, MRPL58, MRPL9, MRPS10, MRPS11, MRPS14, MRPS17, MRPS18C, MRPS23,
MRPS26, MRPS27, MRPS30, MRPS31, MRPS33, MRPS34, MRPS35, MRPS9, MS4A8, MT1X, MTF2, MTMR6, MTMR9, MTPN, MTR, MTX2, MTX3, MUTYH, MYL6B, MYSM1, MZT1, N4BP2L2, NAALAD2, NADK2, NAE1,
NAGK, NAGLU, NAGPA, NARF, NASP, NBR2, NCAM1, NCAPD3, NCEH1, NCKAP5, NCOA7, NCSTN, NDC80, NDST4, NDUFA1, NDUFA11, NDUFA12, NDUFA2, NDUFA5, NDUFAB1, NDUFAF1, NDUFAF5, NDUFAF6, NDUFAF7, NDUFB7,
NDUFS3, NDUFS5, NDUFV1, NECAP2, NEK9, NELFA, NEUROD4, NF2, NFIA, NFKB2, NGLY1, NHEJ1, NHLRC3, NHP2, NHSL1-AS1, NID1, NIF3L1, NINJ2, NIPAL1, NIPAL3, NKAP, NKAPD1, NKIRAS1, NKIRAS2, NLE1,
NME6, NMT1, NOA1, NOB1, NOC3L, NOL12, NOL6, NOL7, NOL8, NOL9, NOP10, NOP2, NOP53, NOP58, NPC1, NPM3, NPPC, NQO1, NR1H2, NR2C1, NRAS, NRBF2, NSL1, NSRP1, NSUN3,
NSUN4, NT5DC1, NTMT2, NUBPL, NUDCD3, NUDT16, NUDT5, NUDT9, NUF2, NUP133, NUP43, NUP62CL, NUP85, OCIAD1, OGDH, OGFOD2, OGFOD3, OIP5, OLFML3, OLMALINC, OMA1, OPA1, ORC1, ORC3, OS9,
OSR2, OTUD6B, OVCA2, OXA1L, OXSM, P2RY1, P3H1, P3H4, P4HA1, P4HTM, PA2G4, PAFAH2, PAIP2, PAN2, PARK7, PARL, PARP1, PARP3, PCDH15, PCDHGC3, PCK1, PCM1, PCYT1A, PCYT1B, PDCD10,
PDCD2, PDCD2L, PDCD6IP, PDCL3, PDE4A, PDE7B, PDE8A, PDF, PDK1, PDK2, PDRG1, PDSS2, PEF1, PES1, PEX11B, PFDN4, PFDN5, PGBD4, PGM2, PHB2, PHYKPL, PIBF1, PIERCE2, PIGF, PIGK,
PIGL, PIGY, PIH1D1, PIH1D2, PIK3IP1, PIKFYVE, PILRB, PKIB, PKM, PLA2G4C, PLAUR, PLD6, PLEKHB2, PLEKHM3, PLGRKT, PLOD2, PLPP1, PLRG1, PLS3, PLSCR3, PM20D2, PMS1, PNPO, PNPT1, PNRC1,
POC1A, POC1B, POC1B-GALNT4, POFUT3, POGLUT2, POLDIP2, POLE2, POLE3, POLR1C, POLR1E, POLR1F, POLR1H, POLR2A, POLR2B, POLR2H, POLR2J3, POLR2M, POLR3C, POLR3D, POLR3GL, POLR3K, POMT1, POP1, POP4, PPCDC,
PPCS, PPIH, PPIL4, PPP1R15A, PPP1R35, PPP1R8, PPP2CB, PPP5C, PPP6C, PPT1, PPWD1, PRAF2, PRIM1, PRIM2, PRKAB2, PRKAG1, PRKRA, PRMT3, PRORSD1P, PRP4K, PRPF31, PRPF38B, PRPSAP1, PRPSAP2, PRR14,
PRRT3, PSAPL1, PSMB4, PSMB6, PSMB7, PSMC5, PSMC6, PSMD13, PSMD4, PSMD8, PSMD9, PSPC1, PSPH, PTCD2, PTDSS1, PTDSS2, PTMA, PTP4A1, PTRH2, PWP1, PYGO2, PYROXD2, R3HCC1L, RAB10, RAB14,
RAB27B, RAB39B, RAB5IF, RAB6A, RABAC1, RABEPK, RABGGTA, RABGGTB, RAD51, RAD51AP1, RAD52, RAD54L, RAD9B, RADX, RALGAPA1, RANBP6, RANGAP1, RAPGEF6, RARS1, RARS2, RBBP9, RBL2, RBM12, RBM14, RBM14-RBM4,
RBM19, RBM22, RBM23, RBM28, RBM3, RBM33, RBM34, RBM45, RBM48, RBM5, RBM8A, RCC1, RDH11, RDH13, RFC1, RFC4, RFTN2, RFXANK, RGS5, RIDA, RIF1, RILP, RIOK1, RLF, RLIG1,
RMND1, RNASEK, RNASEK-C17orf49, RNF113A, RNF125, RNF13, RNF135, RNF138, RNF144B, RNF146, RNF167, RNF207, RNF220, RNF25, RNF41, RNU11, RNU4ATAC, RPAP1, RPF1, RPF2, RPL10A, RPL12, RPL13A, RPL13AP5, RPL17,
RPL17-C18orf32, RPL23, RPL24, RPL26L1, RPL3, RPL31, RPL34, RPL35A, RPL36, RPL36AL, RPL41, RPL5, RPL7, RPLP0, RPP14, RPRM, RPS13, RPS15A, RPS16, RPS19BP1, RPS20, RPS24, RPS26, RPS27, RPS3,
RPS3A, RPS4X, RPS6, RPS6KB2, RPS7, RPS9, RPSA, RPTOR, RRM1, RRP15, RRP1B, RRS1, RSAD1, RSBN1, RSL1D1, RSL24D1, RSPH3, RSPO2, RTN4IP1, RTTN, RWDD1, RWDD2B, S100A13, SAC3D1, SACK1D,
SACK1G, SAFB2, SAP30BP, SAR1B, SARNP, SASS6, SCAMP3, SCAMP4, SCAND3, SCIN, SCRN2, SDAD1, SDC2, SDHAF1, SDHB, SDHD, SEC13, SEC22B, SEC23B, SEC23IP, SECISBP2L, SELENBP1, SELENOH, SEM1, SERF2-C15ORF63,
SERINC1, SERINC3, SERP1, SERPINF1, SETD1A, SETD4, SETD7, SETDB2, SF3A2, SF3A3, SF3B3, SF3B5, SFSWAP, SFT2D2, SFT2D3, SFXN3, SGCZ, SGK1, SGMS2, SH3RF2, SIKE1, SIRT4, SIRT6, SKIC8, SLC10A7,
SLC12A2-DT, SLC16A1, SLC16A14, SLC25A11, SLC25A16, SLC25A19, SLC25A20, SLC25A32, SLC25A40, SLC25A44, SLC25A46, SLC25A51, SLC25A53, SLC26A6, SLC2A1, SLC30A5, SLC30A6, SLC30A9, SLC33A1, SLC35B4, SLC35D1, SLC35F6, SLC35G1, SLC3A2, SLC45A4,
SLC4A2, SLC5A6, SLC60A2, SLC61A1, SLC7A11, SLIRP, SLITRK6, SLTM, SMARCAD1, SMARCD2, SMC4, SMCR8, SMG8, SMG9, SMIM26, SMPD2, SMPDL3B, SMU1, SMYD5, SNAP91, SNHG15, SNHG3, SNHG8, SNRNP27, SNRNP70,
SNRPB, SNRPD1, SNRPF, SNRPG, SNU13, SNX15, SNX3, SOAT1, SOCS4, SOX4, SP110, SP3, SP9, SPAG16, SPAG4, SPAG8, SPARC, SPATA4, SPATA7, SPATS2, SPEF2, SPHK2, SPIN2B, SPOUT1, SPRY1,
SPRY4, SPRYD4, SPTLC1, SRCAP, SREK1, SRF, SRFBP1, SRGAP3, SRP19, SRP9, SRSF10, SRSF11, SRSF4, SRSF7, SSBP1, SSR1, SSRP1, SSU72, ST6GALNAC1, STAMBPL1, STARD7, STAT2, STIL, STK36, STMP1,
STOML1, STRAP, STX12, STX16, STX16-NPEPL1, STX8, SUGT1, SUGT1P3, SULT1C2, SULT2A1, SUMF1, SUPT16H, SURF6, SYCE2, SYNCRIP, SYNPO2, SYS1, SYS1-DBNDD2, SYT9, SYTL1, SZRD1, TAB1, TACO1, TAF13, TAF1B,
TAF1D, TAF5, TAF6, TAGLN2, TAMM41, TARBP2, TARDBP, TARS1, TATDN3, TBC1D12, TBC1D19, TBC1D23, TBCB, TBCD, TBCE, TBX20, TCIM, TCP11L1, TCTN3, TEDC1, TEP1, TERF2, TERF2IP, TFCP2, TFG,
TFIP11, TFRC, TGFB3, TGFBR2, TGOLN2, THADA, THAP1, THAP7, THOC1, THOC5, THSD1P1, THUMPD3, THYN1, TIAL1, TIMM13, TIMM17A, TIMM29, TIMM8A, TIMM8B, TIMMDC1, TINF2, TK1, TLCD5, TLR1, TLR5,
TM2D1, TMBIM6, TMCO1, TMEM101, TMEM102, TMEM106B, TMEM11, TMEM126B, TMEM132A, TMEM132E-DT, TMEM138, TMEM140, TMEM147, TMEM14A, TMEM14C, TMEM175, TMEM179B, TMEM18, TMEM198B, TMEM208, TMEM214, TMEM258, TMEM41A, TMEM51, TMEM51-AS1,
TMEM62, TMEM63C, TMEM71, TMEM74, TMEM97, TMPO, TNC, TNFAIP8, TNFRSF10B, TNPO3, TOMM20, TOMM20L, TOMM22, TOMM34, TOMM5, TOMM6, TOMM7, TOP2A, TOP3B, TOPORS, TOR1AIP1, TOR1AIP2, TOR3A, TOX4, TP53BP1,
TP53RK, TPD52, TPD52L1, TPGS2, TPH2, TPK1, TPP1, TPRKB, TPX2, TRA2B, TRAPPC1, TRAPPC12, TRAPPC13, TRAPPC3, TRAPPC4, TRIAP1, TRIM68, TRIOBP, TRIP11, TRIP4, TRIQK, TRIR, TRMT2A, TRMT61B, TRNAU1AP,
TRPM7, TRPT1, TRUB1, TSC1, TSC22D4, TSFM, TSHZ2, TSLIG1, TSN, TSPYL1, TTC27, TTC31, TTC32, TTC39B, TTC8, TTLL5, TUBA1A, TUBB3, TUBE1, TUBGCP3, TUSC3, TUT1, TVP23B, TXNDC12, TXNIP,
U2SURP, UBASH3B, UBE2B, UBE2D4, UBE2F, UBE2F-SCLY, UBE2I, UBE2L6, UBE2N, UBE2V1, UBE2V2, UBE3D, UBE4A, UBE4B, UBOX5, UBQLN1, UBR1, UBR2, UBR7, UBTF, UBXN4, UCHL5, UFSP2, UGGT1, UGGT2,
ULK2, ULK4, UMPS, UNC45A, UNC50, UPF1, UQCC3, UQCRC1, UQCRH, UQCRQ, URGCP, UROS, USE1, USP1, USP3, USP39, USP44, USP45, USPL1, UTP18, UTP25, UTP6, VCAN, VCF1, VDAC3,
VIPAS39, VMA12, VMP1, VPS13B, VPS25, VPS33A, VPS4B, VPS51, VPS8, VTA1, VTI1A, WARS2, WASHC3, WASHC4, WDFY1, WDR13, WDR18, WDR24, WDR27, WDR31, WDR33, WDR36, WDR4, WDR53, WDR55,
WDR73, WDR75, WDR87, WDR89, WFDC21P, WHAMM, WRAP73, WWTR1-AS1, XTBD1, XYLB, YARS2, YIPF2, YIPF3, YIPF4, YIPF5, YJU2, YTHDC1, YTHDC2, YTHDF2, YWHAE, YWHAZ, ZBED11, ZBED3, ZBED5, ZBED8L,
ZBTB11, ZBTB14, ZBTB4, ZBTB43, ZC3H10, ZC3H15, ZC3H3, ZC3HC1, ZCCHC9, ZCWPW1, ZDHHC6, ZFAND4, ZFHX2, ZFP1, ZFP37, ZKSCAN3, ZKSCAN8, ZMAT4, ZMPSTE24, ZMYM1, ZMYM5, ZNF121, ZNF14, ZNF143, ZNF169,
ZNF18, ZNF182, ZNF224, ZNF23, ZNF230, ZNF233, ZNF234, ZNF254, ZNF266, ZNF271P, ZNF280C, ZNF282, ZNF284, ZNF285, ZNF3, ZNF300, ZNF32, ZNF326, ZNF335, ZNF337, ZNF33B, ZNF343, ZNF350, ZNF391, ZNF394,
ZNF396, ZNF398, ZNF408, ZNF410, ZNF425, ZNF426, ZNF436-AS1, ZNF441, ZNF451, ZNF461, ZNF484, ZNF490, ZNF501, ZNF512, ZNF527, ZNF530, ZNF543, ZNF551, ZNF562, ZNF563, ZNF564, ZNF565, ZNF566, ZNF568, ZNF569,
ZNF573, ZNF576, ZNF582, ZNF585B, ZNF599, ZNF614, ZNF615, ZNF621, ZNF627, ZNF644, ZNF649, ZNF655, ZNF670, ZNF670-ZNF695, ZNF680, ZNF684, ZNF689, ZNF691, ZNF695, ZNF696, ZNF704, ZNF707, ZNF738, ZNF74, ZNF772,
ZNF780B, ZNF786, ZNF799, ZNF805, ZNF829, ZNF830, ZNF837, ZNF843, ZNF875, ZNF878, ZNF879, ZNF880, ZNF91, ZNF92, ZNF93, ZNHIT6, ZRSR2, ZSCAN12, ZSCAN16, ZSCAN23, ZSCAN26, ZSCAN30, ZSCAN9, ZUP1, ZW10
